cone-rod dystrophy 12
Homo sapiens, Alliance of Genome Resources disease annotations

A cone-rod dystrophy that has material basis in homozygous or heterozygous mutation in the PROM1 gene on chromosome 4p15.

Identifier: DOID:0111019
Synonyms: CORD12
Parent terms: is a cone-rod dystrophy
Evidence codes: IAGP association of genotype and phenotype

Associated genes (1):
- PROM1 (prominin 1): implicated, IAGP
